Organism: Homo sapiens
Source: ChEA3, GTEx co-expression library
Content: the 300 genes whose expression follows the factor's most closely across GTEx samples

Co-expressed genes (300):
DENND4A, PAXIP1-AS2, KIAA1586, PHF6, B4GALT6, BST2, ERBB2, RAB39A, ZNF625, ZNF221, ZNF484, TXLNG, EIF2AK2, ZNF286A, INPP4A, SACK1F, ZNF878, ZNF337, TRIM44, EML5, ERBB3, KIAA1671, CD83, SNX25, ZNF224,
LSM6, ZNF669, ZFP82, CCR10, WASIR2, PPDPF, ANXA6, RAB8B, ZNF738, TMEM134, BTN2A2, KLHDC8A, ANKLE1, TLNRD1, LRRC1, PDP2, FBXO11, HS3ST1, TNFRSF8, SDCBP2-AS1, ZNF225, VHL, ZNF66, YEATS2, SSH1,
CHRNA6, TRAF3, TRIM61, TMCC1-DT, TRPV2, SLC35B4, PPFIBP2, SSTR2, ZNF275, SPRY3, TMED8, MEX3A, POMK, SCRIB, IKZF3, ZFP69B, CDH23, FAS, RNF41, SPN, HLA-DPB2, ZNF660, NCR3LG1, SFMBT2, CD9,
GRB2, LINC01694, ZNF549, PITPNM2, IL21R, PABIR3, CCNJ, ELK1, FOXL2, ADAMTS16, ZNF670-ZNF695, ZNF222, ZNF614, AP4B1-AS1, ZNF347, CBLC, TVP23A, LIN7A, ZBTB46, PARP11, SH3BP5, JMJD1C, ARHGEF37, RAB3GAP2, ESRP2,
ZDBF2, ITGA4, ESRP1, SIDT1, CPZ, ZNF597, DNMT3A, ZIK1, GRHL2, MLLT1, PCDHAC2, KLF5, AFAP1-AS1, SEPTIN6, DENND5B, OVOL2, ZFPM2, MIXL1, CD274, TFRC, ZNF792, STAMBPL1, CHMP4C, TCF4, ZNF382,
TBC1D9, HAUS2, RUMY1, FOXL2NB, ZNF850, PSIP1, TNF, ZNF724, PROM2, MBD5, STARD4, UBAC2, TMSB4X, KDF1, TNFRSF13B, PIK3CD-AS2, SIGLEC11, KCND1, SLC35E2A, P2RY10, GALNT10, PGAP3, SLC36A4, ADGRF3, NKAPP1,
WASIR1, ZNF852, SHISA8, CDH1, SIGLEC16, CD40, SPPL3, ITGB4, LINC01402, TBC1D31, GGT6, VLDLR-AS1, SLAMF1, PLEKHG7, GPATCH11, SGPL1, PAG1, CHKB-DT, NIN, FBXO5, USP51, APOBEC3F, BCAS4, FFAR1, ADAR,
SH3KBP1, NRK, TRIQK, NSD3, ZNF611, CXADR, ZNF702P, POP1, PHTF1, IRF4, KTI12, BTLA, GPRIN3, TAOK3, ZKSCAN7, PAX5, CCDC194, LINC00630, CELF2, TLR7, VWC2, ST3GAL2, MYO5B, ZNF93, PCDHA5,
DMXL2, SCAT1, IRF6, CD70, ZBTB7C, ZNF155, SLC2A6, CLSTN3, MAP4K2, RUMY2, ZNF286B, CD48, TTYH3, APAF1, PEG3, LAD1, JUP, GPR15, CLSTN2, CD80, PRR3, ETS1, MCM3AP-AS1, NIPA2, TSPOAP1-AS1,
HECW2, HES7, SCARNA9, ZNF283, PNRC2, RLIM, TRIO, LINC01749, HELB, ZNF699, ALG10, WDFY4, GPR180, NAP1L1, C20orf204, CPEB2, IFNAR2, SPIN3, SMS, MGAT2, PCDHA6, CWH43, DCP2, MAP3K5, GLTP,
ING3, LEMD1-AS1, KCND2, RAB25, RHBDL2, TUSC3, OAS2, PKP3, NEUROG2, RPL13P5, SEC14L1, FGFR1OP2, STARD3NL, CLECL1, TUBB, USP22, DCST2, BICD1, SYPL1, ZSCAN23, CNTNAP1, ZNF227, PPAT, PGK1, PRKCE,
PTENP1, PCDHA2, SPINT1, TSHZ1, TP63, SDC1, ZNF235, TOP1, SARM1, CXorf38, PISD, SACK1H, RFC3, ZNF253, ATRX, ZSCAN20, LINC02126, PROX2, PCNX1, CLEC17A, STK4, SLC9A7, PCDHGC4, DFFB, TMEM254

Transcription factor: ZFP92 (ZFP92 zinc finger protein)
